microRNA set: establishment of endothelial barrier
Species: Homo sapiens
Database: miEAA, miRPathDB GO Biological process mature

microRNAs (9):
- hsa-miR-19b-3p
- hsa-miR-144-5p
- hsa-miR-139-5p
- hsa-miR-200b-3p
- hsa-miR-19a-3p
- hsa-miR-203a-3p
- hsa-miR-200c-3p
- hsa-miR-27b-3p
- hsa-miR-101-3p
